SPINK5 (Homo sapiens): relations recorded in MSigDB transcription factor motif sets

SPINK5 has its expression controlled by ARNT; BPTF; CEBPA; E2F1; E2F4; E4F1; GTF3A; IL10; LEF1; MAX; MEIS1; MYC; MYCN; MYOD1; MYOG; NF1; PAX3; REPIN1; RUNX2; TCF3; TFDP1; TFDP2; TGIF1.